Organism: Homo sapiens
Source: ChEA3 tissue library, osteoblast
Content: genes co-expressed with the factor in samples of this tissue

Co-expressed genes (300):
MAN2C1, TUBGCP6, LCAT, NSUN5P1, LENG8, CLK2, SPPL2B, DMWD, ACAP3, CCNL2, ZNF692, PILRB, AHSA2P, CDK5RAP3, ZNF767P, YJEFN3, TEN1-CDK3, MAPK8IP3, TAF1C, PKD1P6, LIME1, RP4-583P15.15, TEPSIN, TBC1D3L, FAM193B,
GLI4, ASIC3, LTB4R2, GIGYF1, CROCC, MMP25, IDUA, AGAP4, RP11-574K11.31, MICALL2, HDAC10, TTLL3, RBM5, GBA2, EME2, LTB4R, PKD1P1, STX16, SEC31B, NXF1, MZF1, PAQR6, NPIPA1, RTEL1-TNFRSF6B, AP1G2,
LUC7L, SFSWAP, FAM156A, AKAP17A, TAFAZZIN, KMT2B, RP4-800G7.2, D2HGDH, STK36, EP400P1, HSF4, FAM229A, RHBDF1, CATSPERH, WASH5P, CREBZF, SRSF5, TNK2, SNRNP70, CHKB, CLDN15, AFG3L1P, ZNF316, LPAR2, AP000347.2,
SH2B1, NEIL1, ZNF783, CSAD, HCN3, INPP5E, RP11-5A19.5, PAN2, ACIN1, VPS9D1, INPPL1, BTBD19, KHNYN, ZNF862, RHBDL1, SRRM2, CIRBP, DGKQ, ADAMTS13, MSL1, DMPK, NISCH, FHIP1B, RP11-958N24.1, RSRP1,
CCDC57, APBB3, AC234582.1, ZGLP1, NEURL4, HDAC7, PLXNB2, ZNF251, INTS3, TUBG2, SUGP2, GNB3, RP5-966M1.6, FHIP2B, LY6G5B, RP11-949J7.8, MST1, GABBR1, RBM6, TMEM175, SRSF6, UBE2G2, IL18BP, PARP6, CCDC78,
SLC12A4, TMEM63A, MROH6, TMEM198B, HOOK2, CYP2D6, PLIN4, IFFO1, OGT, AGAP6, MATCAP1, AGER, MC1R, CRAMP1, ANKRD13D, ASB16, WASH6P, TRPV1, AC138969.4, ABCD4, RP13-104F24.1, VAMP1, STAG3L5P, PHYKPL, KIFC2,
GGA3, FBXL8, S100A1, SPG7, NBPF15, SGSM2, GPT, BAZ2A, ABCC5, STAG3, NRBP2, PNISR, SLC26A10P, FLYWCH1, CLASRP, BRICD5, DTX3, MAMDC4, RP11-793H13.10, NPDC1, CDK10, PLA2G6, EZH1, DNASE1L2, PHLDB1,
SUPT7L, SYNGAP1, ZBTB48, JMJD7-PLA2G4B, ARGLU1, MST1P2, ACCS, PABPC1L, GS1-393G12.13, DYNLT4, RPL32P3, YJU2B, KLHL17, PKD1, RP11-384K6.6, ZFTRAF1, LRRC75B, NPEPL1, LZTR1, RP13-104F24.3, FADS3, NBPF8, CALCOCO1, TBC1D3B, RABL2B,
HERC2P9, KAT2A, GDPD3, STIMATE-MUSTN1, KHDC4, SIRT7, RECQL5, NBPF11, MYL5, FBF1, DUSP8P5, OSBPL7, STAG3L2, SH3GLB2, MBD1, CCDC154, AGAP5, ARSA, MBD6, MRNIP, LAT, ENGASE, BDH2, C15orf62, IKBKB,
EML3, GOLGA8B, HERC2P2, TMEM259, POGZ, GFOD3P, RABL2A, TRIM52, C20orf204, MAST2, CEL, SLC23A3, TYK2, MTMR9LP, RP11-419C5.2, SMARCD3, ANAPC2, ACAD8, SRSF11, VARS2, CES4A, WDR27, RBM39, CYTH2, CLSTN3,
ATG16L2, PHKA2, ANKZF1, STK11IP, CH17-5A7.1, TNS2, WSB1, PRPF40B, PIGG, RGL4, ECHDC2, MTMR11, KRTCAP3, DENND6B, ZMIZ2, ACAD11, STAG3L3, TMEM198, GSDMB, PLA2G4B, MST1L, DXO, ACAD10, SGSM3, ITIH4,
LMNTD2, CCNL1, RNF224, ROBO3, CBLN3, LDLRAD2, TRPM4, LMBR1L, ZSWIM8, QRICH2, KMT5C, NDST2, SMPD3, FCHSD1, PPIL2, ADCY6, CCDC17, DDX17, DCAF8, EDA2R, HEMK1, ADAMTS7P3, CC2D1A, CYBC1, SCNN1D

Transcription factor: ZNF276 (zinc finger protein 276)
